TRDMT1
Homo sapiens, Harmonizome dataset Pathway Commons Protein-Protein Interactions

tRNA aspartic acid methyltransferase 1. This gene encodes a protein responsible for the methylation of aspartic acid transfer RNA, specifically at the cytosine-38 residue in the anticodon loop. This enzyme also possesses residual DNA-(cytosine-C5) methyltransferase activity. While similar in sequence and structure to DNA cytosine methyltransferases, this gene is distinct and highly conserved in its function among taxa. [provided by RefSeq, Jun 2010] (NCBI Entrez Gene Database, 1787)

Link: http://www.ncbi.nlm.nih.gov/gene/1787
Set type: interacting protein
Association: protein-protein associations from low-throughput or high-throughput protein-protein interaction data
Measurement: association by data aggregation

Genes (18):
APP, COPS6, DDX24, EEF1A1, EPPK1, GBE1, LRIF1, NFRKB, RBM48, RIF1, SETDB1, SNRPA1, SNRPD3, STX1A, TAF1, TBC1D2B, UNC119, UTP14A
